Structure: large intestine mucosa
Species: Mus musculus
Database: Alliance of Genome Resources curated wild-type expression
Identifier: EMAPA:35467
Parent terms: part of intestine mucosa; part of large intestine wall
Child terms with annotated genes: rectum mucosa (23); colon mucosa (55); large intestine epithelium (78); large intestine lamina propria (2)
Aspect: anatomical structure

Genes expressed here (2):
- Parp14 (poly (ADP-ribose) polymerase family, member 14): (TS28, RNA in situ) PMID:18069692
- Parp9 (poly (ADP-ribose) polymerase family, member 9): (TS28, RNA in situ) PMID:18069692

Further genes annotated to more specific terms (89):
- Kif26a (kinesin family member 26A)
- Fgfbp1 (fibroblast growth factor binding protein 1)
- Stk11 (serine/threonine kinase 11)
- Fgfr2 (fibroblast growth factor receptor 2)
- Spire2 (spire type actin nucleation factor 2)
- Reg3b (regenerating islet-derived 3 beta)
- Hr (Hr, lysine demethylase and nuclear receptor corepressor)
- Trp63 (transformation related protein 63)
- Calca (calcitonin/calcitonin-related polypeptide, alpha)
- Adh1 (alcohol dehydrogenase 1 (class I))
- Spink1 (serine peptidase inhibitor, Kazal type 1)
- Klf5 (Kruppel-like transcription factor 5)
- Nfe2l2 (nuclear factor, erythroid derived 2, like 2)
- Hltf (helicase-like transcription factor)
- Wnt4 (WNT family member 4)
- Ezr (ezrin)
- Krt8 (keratin 8)
- Dusp5 (dual specificity phosphatase 5)
- Pls1 (plastin 1 (I-isoform))
- Flcn (folliculin)
- Klf6 (Kruppel-like transcription factor 6)
- Igsf8 (immunoglobulin superfamily, member 8)
- Chga (chromogranin A)
- Apoa1 (apolipoprotein A-I)
- Trpv1 (transient receptor potential cation channel, subfamily V, member 1)
- Lama1 (laminin, alpha 1)
- Lims1 (LIM and senescent cell antigen-like domains 1)
- Hnf4g (hepatocyte nuclear factor 4, gamma)
- Dlg1 (discs large MAGUK scaffold protein 1)
- Tac1 (tachykinin 1)
- Ihh (Indian hedgehog)
- Retnlb (resistin like beta)
- Appl2 (adaptor protein, phosphotyrosine interaction, PH domain and leucine zipper containing 2)
- M6pr (mannose-6-phosphate receptor, cation dependent)
- Fgf9 (fibroblast growth factor 9)
- Pparg (peroxisome proliferator activated receptor gamma)
- Gnat3 (G protein subunit alpha transducin 3)
- Isl1 (ISL1 transcription factor, LIM/homeodomain)
- Vbp1 (von Hippel-Lindau binding protein 1)
- Elf3 (E74-like factor 3)
- Tff3 (trefoil factor 3, intestinal)
- Dclk1 (doublecortin-like kinase 1)
- Psap (prosaposin)
- Hoxd13 (homeobox D13)
- Pde2a (phosphodiesterase 2A, cGMP-stimulated)
- Ar (androgen receptor)
- Sst (somatostatin)
- Psca (prostate stem cell antigen)
- Il7 (interleukin 7)
- Atp1b1 (ATPase, Na+/K+ transporting, beta 1 polypeptide)
- Cdx1 (caudal type homeobox 1)
- Lgals7 (lectin, galactose binding, soluble 7)
- Stk16 (serine/threonine kinase 16)
- Gpa33 (glycoprotein A33 transmembrane)
- Ncoa1 (nuclear receptor coactivator 1)
- Cdx2 (caudal type homeobox 2)
- Saa1 (serum amyloid A 1)
- Ptpn18 (protein tyrosine phosphatase, non-receptor type 18)
- Myo1a (myosin IA)
- Adamts15 (ADAM metallopeptidase with thrombospondin type 1 motif 15)
- Igf2r (insulin-like growth factor 2 receptor)
- Pla2g1b (phospholipase A2, group IB, pancreas)
- Krt19 (keratin 19)
- Ctnnb1 (catenin beta 1)
- Pdgfa (platelet derived growth factor, alpha)
- Ptpn23 (protein tyrosine phosphatase, non-receptor type 23)
- Pde11a (phosphodiesterase 11A)
- Mrtfb (myocardin related transcription factor B)
- Muc2 (mucin 2)
- Qsox1 (quiescin Q6 sulfhydryl oxidase 1)
- Epcam (epithelial cell adhesion molecule)
- Ca12 (carbonic anhydrase 12)
- Pten (phosphatase and tensin homolog)
- Reg3g (regenerating islet-derived 3 gamma)
- Kras (Kras proto-oncogene, GTPase)
- Hnf4a (hepatic nuclear factor 4, alpha)
- Bmp2 (bone morphogenetic protein 2)
- Slc6a14 (solute carrier family 6 (neurotransmitter transporter), member 14)
- Scin (scinderin)
- Smad3 (SMAD family member 3)
- Cd2ap (CD2-associated protein)
- Cdkn1c (cyclin dependent kinase inhibitor 1C)
- Hint1 (histidine triad nucleotide binding protein 1)
- Mrtfa (myocardin related transcription factor A)
- Hoxd1 (homeobox D1)
- Med1 (mediator complex subunit 1)
- Gsn (gelsolin)
- Syt1 (synaptotagmin I)
- Ceacam1 (CEA cell adhesion molecule 1)
